Kinase: BRSK1 (BR serine/threonine kinase 1)
Species: Homo sapiens
Database: KEA3, STRING.bind library
Content: physical partners from STRING

Interacting proteins (5):
BRSK2 CDC20 EEF1G FZR1 PRMT5
